microRNA set: regulation of lipopolysaccharide-mediated signaling pathway (GO:0031664)
Species: Homo sapiens
Database: miEAA, GO Annotations indirect mature

microRNAs (112):
- hsa-let-7a-5p
- hsa-miR-1237-3p
- hsa-miR-1238-3p
- hsa-miR-124-3p
- hsa-miR-1248
- hsa-miR-1252-5p
- hsa-miR-1277-5p
- hsa-miR-1297
- hsa-miR-130b-5p
- hsa-miR-132-3p
- hsa-miR-136-5p
- hsa-miR-142-5p
- hsa-miR-155-5p
- hsa-miR-16-5p
- hsa-miR-190a-3p
- hsa-miR-190a-5p
- hsa-miR-190b-5p
- hsa-miR-192-3p
- hsa-miR-218-5p
- hsa-miR-2681-3p
- hsa-miR-26a-5p
- hsa-miR-26b-5p
- hsa-miR-27b-3p
- hsa-miR-3116
- hsa-miR-3144-3p
- hsa-miR-3148
- hsa-miR-3161
- hsa-miR-3187-3p
- hsa-miR-3190-3p
- hsa-miR-3190-5p
- hsa-miR-3200-3p
- hsa-miR-335-5p
- hsa-miR-340-5p
- hsa-miR-34b-3p
- hsa-miR-3609
- hsa-miR-3688-3p
- hsa-miR-3689a-5p
- hsa-miR-3689b-5p
- hsa-miR-3689e
- hsa-miR-3689f
- hsa-miR-3692-3p
- hsa-miR-3938
- hsa-miR-410-3p
- hsa-miR-4278
- hsa-miR-4292
- hsa-miR-4308
- hsa-miR-4438
- hsa-miR-4465
- hsa-miR-448
- hsa-miR-4489
- hsa-miR-4495
- hsa-miR-4529-5p
- hsa-miR-455-5p
- hsa-miR-4645-3p
- hsa-miR-4712-3p
- hsa-miR-4716-3p
- hsa-miR-4752
- hsa-miR-4753-3p
- hsa-miR-4760-3p
- hsa-miR-4776-3p
- hsa-miR-4799-5p
- hsa-miR-490-5p
- hsa-miR-5011-5p
- hsa-miR-5093
- hsa-miR-515-5p
- hsa-miR-5189-3p
- hsa-miR-519e-5p
- hsa-miR-532-5p
- hsa-miR-539-5p
- hsa-miR-542-3p
- hsa-miR-548ah-5p
- hsa-miR-548az-5p
- hsa-miR-548c-3p
- hsa-miR-548m
- hsa-miR-548t-5p
- hsa-miR-548u
- hsa-miR-5590-3p
- hsa-miR-5697
- hsa-miR-599
- hsa-miR-605-5p
- hsa-miR-6124
- hsa-miR-627-3p
- hsa-miR-651-3p
- hsa-miR-6516-3p
- hsa-miR-656-3p
- hsa-miR-661
- hsa-miR-664a-3p
- hsa-miR-664b-5p
- hsa-miR-670-3p
- hsa-miR-6732-5p
- hsa-miR-6791-5p
- hsa-miR-6794-5p
- hsa-miR-6805-5p
- hsa-miR-6807-5p
- hsa-miR-6809-3p
- hsa-miR-6813-3p
- hsa-miR-6833-5p
- hsa-miR-6846-5p
- hsa-miR-6848-5p
- hsa-miR-6853-3p
- hsa-miR-6872-3p
- hsa-miR-6884-3p
- hsa-miR-7151-3p
- hsa-miR-7152-3p
- hsa-miR-7161-5p
- hsa-miR-7977
- hsa-miR-8064
- hsa-miR-8070
- hsa-miR-8087
- hsa-miR-8485
- hsa-miR-875-5p
- hsa-miR-942-5p
